Organism: Homo sapiens
Source: Harmonizome dataset DisGeNET Gene-Disease Associations
Set type: disease
Association: gene-disease associations curated from genetic association studies
Measurement: genetic association by data aggregation from genome-wide association and other genetic association studies

Genes (8):
DNASE1L1 FAM161A HSPD1 MAP2 MMP12 MYD88 OMP RGR

Set: Ehrlichiosis Chafeensis (Diagnosis)
Link: https://www.disgenet.org/browser/0/1/0/C1282983
